Solute carrier family 32 (SLC32)
Homo sapiens, HGNC gene groups

References: PMID:23506890.

Identifier: HGNC group 2183
Parent terms: subgroup of Solute carrier families (SLC)

Members (1):
- SLC32A1 (solute carrier family 32 member 1)
